Organism: Homo sapiens
Source: Harmonizome dataset GO Molecular Function Annotations
Set type: molecular function
Association: gene-molecular function associations from curated gene annotations
Measurement: association by literature curation

Genes (20):
LRP5, FZD10, SFRP5, FZD1, TSPAN12, SFRP4, SFRP1, FZD3, LRP5L, FZD6, SFRP2, LRP6, FZD5, SMO, FZD8, FZD9, FZD7, FRZB, FZD2, FZD4

Gene set: wnt-activated receptor activity
Combining with a Wnt protein and transmitting the signal across the plasma membrane to initiate a change in cell activity. (Gene Ontology, GO_0042813)
Link: http://amigo.geneontology.org/amigo/term/GO:0042813
